Isfahan virus phosphoprotein (gene: P)
Homo sapiens, Enrichr library Virus-Host PPI P-HIPSTer 2020

Set type: human proteins that interact, or are predicted to interact, with a virus or viral protein
Resource: http://phipster.org/

Genes (24):
- SUMO2 (small ubiquitin like modifier 2)
- YWHAE (tyrosine 3-monooxygenase/tryptophan 5-monooxygenase activation protein epsilon)
- STAT3 (signal transducer and activator of transcription 3)
- YWHAB (tyrosine 3-monooxygenase/tryptophan 5-monooxygenase activation protein beta)
- UBD (ubiquitin like modifier D)
- MSN (moesin)
- ARHGEF4 (Rho guanine nucleotide exchange factor 4)
- EZR (ezrin)
- BRCA1 (BRCA1 DNA repair associated)
- YWHAQ (tyrosine 3-monooxygenase/tryptophan 5-monooxygenase activation protein theta)
- CSNK2A1 (casein kinase 2 alpha 1)
- STAT1 (signal transducer and activator of transcription 1)
- EP300 (EP300 lysine acetyltransferase)
- YWHAZ (tyrosine 3-monooxygenase/tryptophan 5-monooxygenase activation protein zeta)
- VCP (valosin containing protein)
- ELAVL1 (ELAV like RNA binding protein 1)
- CTNNB1 (catenin beta 1)
- SRC (SRC proto-oncogene, non-receptor tyrosine kinase)
- ATM (ATM serine/threonine kinase)
- YWHAG (tyrosine 3-monooxygenase/tryptophan 5-monooxygenase activation protein gamma)
- YWHAH (tyrosine 3-monooxygenase/tryptophan 5-monooxygenase activation protein eta)
- GRB2 (growth factor receptor bound protein 2)
- CDK2 (cyclin dependent kinase 2)
- SFN (stratifin)
